# ETS1 (ETS proto-oncogene 1, transcription factor) (part 8 of 8)

Organism: Homo sapiens
Source: UniBind robust binding sites
Method: ChIP-seq peaks with a well-placed motif match, within 1000 bases of a transcription start site; from most of the collection's experiments

Genes with a site, most supported first, continued:
SH3BGRL, HMGN5, DACH2, DIAPH2-AS1, SYTL4, DRP2, ARMCX1, ARMCX6, ZMAT1, GPRASP1, AL035427.1, AL035427.2, TCEAL7, TCEAL1, RAB9B, MID2, PAK3, TRPC5OS, AMOT, PLS3-AS1, ENSG00000250995, PGRMC1, LAMP2, GLUD2, ENSG00000232412,
OCRL, XPNPEP2, ZDHHC9, MBNL3, GPC4, MIR106AHG, ENSG00000223749, LINC02243, ENSG00000290806, RBMX, ENSG00000291054, LINC02931, Z96074.1, SLITRK4, ZNF185, L1CAM, NAA10, HCFC1-AS1, AC245140.1, FLNA, AC245140.3, EMD, PLXNA3, FAM3A, SNORA56,
VBP1, ZFY, AC006157.1, ENSG00000114374, ENSG00000286009, ENSG00000241859, AC011751.1
